GO term: pyroglutamyl-peptidase activity
Species: Caenorhabditis elegans
Database: Gene Ontology annotations
Description: Catalysis of the release of the N-terminal pyroglutamyl group from a peptide or protein.
Identifier: GO:0016920
Parent terms: is a cysteine-type peptidase activity; is a omega peptidase activity
Aspect: molecular function
Evidence codes: IEA electronic annotation

Genes annotated directly (1):
- M04C9.3 (Pyroglutamyl-peptidase 1): enables, IEA
